Organism: Rattus norvegicus
Source: miEAA, miRBase Chromosomes mature

microRNAs (13):
rno-miR-6321, rno-miR-216b-3p, rno-miR-193b-5p, rno-miR-216a-5p, rno-miR-218b, rno-miR-216b-5p, rno-miR-218a-5p, rno-miR-217-3p, rno-miR-193b-3p, rno-miR-216a-3p, rno-miR-328b-3p, rno-miR-217-5p, rno-miR-218a-1-3p

microRNA set: Chromosome 14
